GO term: negative regulation of stem cell population maintenance
Species: Xenopus tropicalis
Database: Gene Ontology annotations
Description: Any process that stops, prevents or reduces the frequency, rate or extent of stem cell population maintenance.
Identifier: GO:1902455
Synonyms: down regulation of stem cell maintenance; down-regulation of stem cell maintenance; downregulation of stem cell maintenance
Parent terms: is a negative regulation of developmental process; is a negative regulation of multicellular organismal process; is a regulation of stem cell population maintenance
Regulates: negatively regulates stem cell population maintenance
Aspect: biological process
Evidence codes: ISS sequence or structural similarity

Genes annotated directly (1):
- loxl2 (lysyl oxidase like 2): acts upstream of or within, ISS
